vacuole organization
Homo sapiens, Gene Ontology annotations

A process that is carried out at the cellular level which results in the assembly, arrangement of constituent parts, or disassembly of a vacuole.

Identifier: GO:0007033
Synonyms: vacuole organisation
Parent terms: is a organelle organization
Child terms with annotated genes: lytic vacuole organization (76); vacuole fusion (14); autophagosome organization (84)
Aspect: biological process
Evidence codes: IBA biological aspect of ancestor; IEA electronic annotation; TAS traceable author statement

Genes annotated directly (4):
- NDP (norrin cystine knot growth factor NDP): involved in, TAS PMID:10484772
- VPS11 (VPS11 core subunit of CORVET and HOPS complexes): involved in, IBA
- VPS4A (vacuolar protein sorting 4 homolog A): involved in, IBA
- VPS4B (vacuolar protein sorting 4 homolog B): involved in, IBA

Genes annotated directly: involved in, IEA (5):
VPS54, VPS16, RUFY4, ATF2, NPR2

Further genes annotated to more specific terms (156):
ABCA1, ACP2, AKTIP, AMBRA1, AP4M1, AP5B1, AP5M1, AP5S1, AP5Z1, ARF5, ARFIP2, ARL8B, ARSB, ATG10, ATG101, ATG12, ATG13, ATG14, ATG16L1, ATG2A, ATG2B, ATG3, ATG4A, ATG4B, ATG4C,
ATG4D, ATG5, ATG7, ATG9A, ATG9B, ATP10B, ATP13A2, ATP2A2, BAG3, BCAS3, BECN1, BECN2, BNIP3, CHMP1A, CHMP1B, CHMP2A, CHMP2B, CHMP3, CHMP4A, CHMP4B, CHMP4C, CHMP5, CHMP6, CHMP7, CLN3,
CLN5, CLVS1, CLVS2, CORO1A, CREG1, DNAJC16, ELAPOR1, ELAVL1, EMC6, FHIP1B, GAA, GABARAP, GABARAPL1, GABARAPL2, GABARAPL3, GBA1, GNPTAB, GRN, HOOK1, HOOK2, HOOK3, HPS1, HPS4, IRGM, IRGQ,
LAMTOR1, LRBA, LRRK2, LYSET, LYST, MAP1LC3A, MAP1LC3B, MAP1LC3B2, MAP1LC3C, MBTPS1, MFN2, MFSD8, MYO7A, NAGPA, OSBPL10, OSBPL11, OSBPL9, PACS2, PDZD8, PI4KB, PIK3C3, PIKFYVE, PLA2G5, RAB14, RAB19,
RAB1A, RAB1B, RAB1C, RAB20, RAB23, RAB33A, RAB33B, RAB34, RAB39A, RAB43, RAB7A, RAB7B, RB1CC1, RETREG1, RETREG2, RETREG3, SMURF1, SPG11, SRPX, STBD1, STING1, STX12, STX17, SYT7, TCIRG1,
TFE3, TFEB, TMEM106B, TMEM175, TMEM41B, TMEM63A, TOM1, TP53INP1, TP53INP2, TPCN2, TPP1, TRAF6, TRIM32, UBQLN1, UBQLN2, ULK1, ULK2, ULK3, VIPAS39, VMP1, VPS18, VPS33B, VPS35, VPS39, WDR45,
WDR45B, WIPI1, WIPI2, YKT6, ZFYVE26, ZKSCAN3
